Gene set: vacuole organization
Species: Homo sapiens
Database: Harmonizome dataset GO Biological Process Annotations 2025
Description: A process that is carried out at the cellular level which results in the assembly, arrangement of constituent parts, or disassembly of a vacuole. (Gene Ontology, GO_0007033)
Link: http://amigo.geneontology.org/amigo/term/GO:0007033
Set type: biological process
Association: gene-biological process associations from curated gene annotations
Measurement: association by literature curation

Genes (7):
ATP13A2, NDP, SPG11, VPS11, VPS4A, VPS4B, ZFYVE26
